ZFP28 (ZFP28 zinc finger protein)
Homo sapiens, ChEA3 tissue library, breast

Content: genes co-expressed with the factor in samples of this tissue

Co-expressed genes (300):
COLGALT2, SLC9A3P3, ZNF215, RP11-583F24.6, PRDM8, CABYRP1, PGAM1P12, RP11-702L6.1, RP11-17M15.2, RP4-809F18.1, AL672296.1, TUBB4BP5, RP11-728L1.1, WDR82P1, VENTXP2, LRIT2, KRTAP22-1, RP11-598O12.1, KRT19P3, RP11-562I5.1, RP11-312A15.1, CACNB1, RPS27P5, TRIM68, MC3R,
ARF1P1, LL0XNC01-37G1.2, RP11-16P20.2, OR4G11P, RP11-266E8.2, GAPDHP53, NOC2LP2, RP5-933K21.2, IGHVIV-44-1, MPTX1, GU182343.1, CTB-164L20.1, RP11-383G10.1, FAM166AP1, RP11-810F22.1, OR52Y1P, OR5BC1P, IQCF2, RP11-1437A8.7, RP11-23E10.7, REXO1L9P, TRIM51CP, KNCN, HOXB2, RP11-169E6.3,
LIN28AP1, CSNK1A1P1, RFC5P1, RP11-292K15.2, RP11-589C21.1, CYMP, KRT8P46, USP17L3, FAM47C, RP11-349A22.2, HM13, TOMM22P6, SALL1P1, AC006355.3, CYP1D1P, PGAM4P1, DPRXP7, RP11-476I15.5, DNAJB8, AC097374.2, PKMP5, RP11-453N3.1, RIPPLY1, CH507-254M2.4, SNX19P2,
RPL23AP73, RP1-278E11.3, RP11-882I15.1, AC130709.1, AC023347.2, TMEM105, OPN1LW, TMCC2, MTCO2P7, RP4-764D2.1, RP11-959F10.4, CHEK2P4, SLC25A6P6, CDCA4P2, RP11-93B21.1, OR5AN2P, DPPA5, OR4F14P, RP11-15J23.1, CTD-2356P16.6, COQ5, MTATP6P27, RP11-551G24.3, TRIM64C, ZNF734P,
CCM2, RP11-40F6.1, PRAMEF28P, EIF3KP2, RP11-506B6.5, CTD-2195M15.1, RP11-509P12.1, ODF1, RP11-342M3.2, RPSAP11, RPS26P30, AC080125.1, RP11-119J18.1, ASH2LP1, CNDP2, IL18RAP, OR2U1P, RP11-723O4.3, OR1R1, RP11-322E11.1, AC016907.2, OCA2, RPL7AP25, DHX9P1, RP11-467J12.3,
RP5-884C9.3, OR4K8P, FAM181B, MTCYBP17, FAM163B, RPS19P6, PGAM1P1, ATP5MC1P7, CTD-2535P7.2, OR8J2, NACAP5, TSPAN32, RP11-299H22.3, RP11-68E19.1, TFDP3, RP5-926E3.1, PTGER4P2, RP11-177C12.4, BEAN1, LDHAL6B, AC132008.1, CACNG3, RPL36AP29, OR13H1, DNAH2,
RP11-39C10.1, OR4F16, OR4F29, OR11G2, NAIF1, DUTP7, RPL17P3, MTATP6P9, UBTFL5, LL22NC03-23C6.12, OR4D8P, RP5-1068B5.1, RP11-321E2.11, CEP89, RP11-392L5.2, RP11-696F10.1, RP11-632K20.6, TAGLN3, DDO, ACR, CES5A, RP11-77I22.4, ILF2P2, AKIP1, AF013593.1,
CIAPIN1P, RP11-463H24.1, RP11-45J1.1, RP11-294C11.10, SGCD, RP3-412A9.15, IGHV7-56, KRTAP6-3, OR7D4, MTCO1P7, IGSF22, OR1D3P, ALG1L8P, KIF1C, RP11-159H10.1, RP4-800O15.3, RP1-161N10.1, IGKV1-37, CAP2P1, PRG2, RP11-77B22.1, AC073551.1, LILRA3, CTA-714B7.4, CABYR,
ODAD2, MRGPRD, RP4-738P11.4, DEFB115, MRPL15P1, ARHGAP44, RP11-261C10.8, CTC-394G3.2, CTA-246H3.8, NFASC, CDK15, KRT43P, FAM86C2P, ZNF470, REXO1L12P, OR9K2, RP13-539F13.2, OR2M4, THUMPD1P1, FMO10P, RPSAP60, KB-1572G7.4, ACTN4P2, RP11-466F5.9, RP5-1189B24.1,
XTBD1, RP11-402G3.6, IQCF4P, RHEBL1, RPL13P4, KIF18BP1, CDK2AP2P3, RPL7P44, MESTP3, CTD-2557P19.4, CC2D2B, RP4-614C10.4, ZNF461, AC130464.1, RP11-579D7.8, OR4A46P, CH17-39B16.2, RPL17P1, SLC13A5, PIEZO1P2, AC006499.1, PRR9, MRPS21P9, PLXNA1, WTAPP1,
AC018696.1, SMARCA1, IGKV1D-37, GABRR2, PRAMEF4, SCN11A, RP11-274J2.1, OR52K1, FABP5P14, RP11-331H2.3, RBPMSLP, RP11-96L14.8, AC010677.5, MTCYBP20, RP11-441M10.1, ADGB, RP11-133L14.2, GSTA8P, BTBD19, AVPR2, ARHGAP42, HIPK2, ZNF518B, CIMAP1A, RPL5P25,
ZFP2, USP17L20, RP11-65E22.2, GBP7, RPSAP24, CYCSP29, VSTM2B, OR2A9P, OR6K2, IL9RP4, OR4K3, CYP2D8P, IQSEC3, PTPN5, MCPH1, SHPK, DUXAP1, RP11-113D19.9, GCNT2, TUBA8, CLCP1, CTB-31C7.3, KRT8P9, XKR3, RP11-690D19.1
